# Rps26

Organism: Mus musculus
Source: miEAA, NPInter mature

microRNAs (11):
mmu-miR-142a-3p mmu-miR-136-3p mmu-miR-20b-3p mmu-miR-106a-5p mmu-miR-106b-3p mmu-miR-141-3p mmu-miR-20a-3p mmu-miR-93-3p mmu-miR-17-3p mmu-miR-1956 mmu-miR-145a-3p
